Cell type: Acinar cell, Pancreas, Pancreatic Cancer
Species: Homo sapiens
Database: CellMarker 2.0
Cell Ontology: CL:0000622
Papers: DNA methylation reveals distinct cells of origin for pancreatic neuroendocrine carcinomas and pancreatic neuroendocrine tumors. Genome medicine 2022 (PMID 35227293)
Tissue: Pancreas
Condition: Pancreatic Cancer

Marker genes (1):
- Trypsin: experiment (PMID 35227293)
